MOB2 (Saccharomyces cerevisiae): relations recorded in curated interaction databases

MOB2 interacts with ACE2 (BioGRID) [PMID 11747810]; COX20 (BioGRID) [PMID 27550809]; FPR2 (IntAct) [PMID 21179020]; GBP2 (IntAct) [PMID 10688190]; LRE1 (BioGRID) [PMID 23954433]; NAF1 (IntAct) [PMID 14690591]; UGP1 (IntAct) [PMID 11805837].